GO term: phosphatidylethanolamine binding
Species: Macaca mulatta
Database: Gene Ontology annotations
Description: Binding to a phosphatidylethanolamine, a class of glycerophospholipids in which a phosphatidyl group is esterified to the hydroxyl group of ethanolamine.
Identifier: GO:0008429
Parent terms: is a phospholipid binding
Aspect: molecular function
Evidence codes: IBA biological aspect of ancestor; IEA electronic annotation

Genes annotated directly (2):
- GABARAP (GABA type A receptor-associated protein): enables, IBA; IEA
- GABARAPL2 (GABA type A receptor associated protein like 2): enables, IBA; IEA

Genes annotated directly: enables, IEA (4):
TREM2, CD300A, NF1, PLTP

Genes annotated directly: enables, IBA (10):
ESYT1, MAP1LC3C, GABARAPL1, F7HI62, ESYT2, LOC702827, MAP1LC3B, MAP1LC3A, F7C0Z6, ESYT3
